Digoxigenin
Homo sapiens, DSigDB

Evidence: ChEMBL activity

Targets (1):
- NFE2L2 (NFE2 like bZIP transcription factor 2): Potency 461.1 nM
